# HP_ABNORMAL_CIRCULATING_POTASSIUM_CONCENTRATION

Organism: Homo sapiens
Source: MSigDB 2026.2.Hs, Human Phenotype Ontology

Abnormal circulating potassium concentration. Any deviation from the normal concentration of potassium(1+) in the blood circulation. []

Members (100):
- ABCB6 (ATP binding cassette subfamily B member 6 (LAN blood group))
- AIP (AHR interacting HSP90 co-chaperone)
- ALDOA (aldolase, fructose-bisphosphate A)
- ASL (argininosuccinate lyase)
- ATP1A1 (ATPase Na+/K+ transporting subunit alpha 1)
- ATP6V0A4 (ATPase H+ transporting V0 subunit a4)
- ATP6V1B1 (ATPase H+ transporting V1 subunit B1)
- BMPR1A (bone morphogenetic protein receptor type 1A)
- BSND (barttin CLCNK type accessory subunit beta)
- CA12 (carbonic anhydrase 12)
- CACNA1D (calcium voltage-gated channel subunit alpha1 D)
- CACNA1S (calcium voltage-gated channel subunit alpha1 S)
- CASR (calcium sensing receptor)
- CDH23 (cadherin related 23)
- CDKN2A (cyclin dependent kinase inhibitor 2A)
- CLCN2 (chloride voltage-gated channel 2)
- CLCNKA (chloride voltage-gated channel Ka)
- CLCNKB (chloride voltage-gated channel Kb)
- CLDN10 (claudin 10)
- CTNNB1 (catenin beta 1)
- CTNS (cystinosin, lysosomal cystine transporter)
- CUL3 (cullin 3)
- CYP11A1 (cytochrome P450 family 11 subfamily A member 1)
- CYP11B1 (cytochrome P450 family 11 subfamily B member 1)
- CYP11B2 (cytochrome P450 family 11 subfamily B member 2)
- CYP17A1 (cytochrome P450 family 17 subfamily A member 1)
- DEF6 (DEF6 guanine nucleotide exchange factor)
- EHHADH (enoyl-CoA hydratase and 3-hydroxyacyl CoA dehydrogenase)
- FXYD2 (FXYD domain containing ion transport regulator 2)
- GABRA3 (gamma-aminobutyric acid type A receptor subunit alpha3)
- GATM (glycine amidinotransferase)
- GEMIN4 (gem nuclear organelle associated protein 4)
- H6PD (hexose-6-phosphate dehydrogenase/glucose 1-dehydrogenase)
- HSD11B1 (hydroxysteroid 11-beta dehydrogenase 1)
- HSD11B2 (hydroxysteroid 11-beta dehydrogenase 2)
- HSD3B2 (hydroxy-delta-5-steroid dehydrogenase, 3 beta- and steroid delta-isomerase 2)
- INSR (insulin receptor)
- INVS (inversin)
- KCNE3 (potassium voltage-gated channel subfamily E regulatory subunit 3)
- KCNJ1 (potassium inwardly rectifying channel subfamily J member 1)
- KCNJ10 (potassium inwardly rectifying channel subfamily J member 10)
- KCNJ18 (potassium inwardly rectifying channel subfamily J member 18)
- KCNJ2 (potassium inwardly rectifying channel subfamily J member 2)
- KCNJ5 (potassium inwardly rectifying channel subfamily J member 5)
- KCNN4 (potassium calcium-activated channel subfamily N member 4)
- KLHL3 (kelch like family member 3)
- LPIN1 (lipin 1)
- MAGED2 (MAGE family member D2)
- MC2R (melanocortin 2 receptor)
- MRAP (melanocortin 2 receptor accessory protein)
- MT-CO1 (mitochondrially encoded cytochrome c oxidase I)
- MT-CO3 (mitochondrially encoded cytochrome c oxidase III)
- NDUFAF6 (NADH:ubiquinone oxidoreductase complex assembly factor 6)
- NFKB2 (nuclear factor kappa B subunit 2)
- NHEJ1 (non-homologous end joining factor 1)
- NNT (nicotinamide nucleotide transhydrogenase)
- NR0B1 (nuclear receptor subfamily 0 group B member 1)
- NR3C1 (nuclear receptor subfamily 3 group C member 1)
- NR3C2 (nuclear receptor subfamily 3 group C member 2)
- NUP214 (nucleoporin 214)
- OAS2 (2'-5'-oligoadenylate synthetase 2)
- OBSCN (obscurin, cytoskeletal calmodulin and titin-interacting RhoGEF)
- OCRL (OCRL inositol polyphosphate-5-phosphatase)
- PAX2 (paired box 2)
- PBX1 (PBX homeobox 1)
- PIEZO1 (piezo type mechanosensitive ion channel component 1 (Er blood group))
- PKD2 (polycystin 2, transient receptor potential cation channel)
- POLG2 (DNA polymerase gamma 2, accessory subunit)
- POR (cytochrome p450 oxidoreductase)
- PRKAR1A (protein kinase cAMP-dependent type I regulatory subunit alpha)
- RRAGD (Ras related GTP binding D)
- RYR1 (ryanodine receptor 1)
- SAMD9 (sterile alpha motif domain containing 9)
- SCN4A (sodium voltage-gated channel alpha subunit 4)
- SCNN1A (sodium channel epithelial 1 subunit alpha)
- SCNN1B (sodium channel epithelial 1 subunit beta)
- SCNN1G (sodium channel epithelial 1 subunit gamma)
- SEC61A1 (SEC61 translocon subunit alpha 1)
- SERPINA6 (serpin family A member 6)
- SLC12A1 (solute carrier family 12 member 1)
- SLC12A3 (solute carrier family 12 member 3)
- SLC26A3 (solute carrier family 26 member 3)
- SLC2A1 (solute carrier family 2 member 1)
- SLC2A2 (solute carrier family 2 member 2)
- SLC30A9 (solute carrier family 30 member 9)
- SLC34A1 (solute carrier family 34 member 1)
- SLC4A1 (solute carrier family 4 member 1 (Diego blood group))
- SLC4A2 (solute carrier family 4 member 2)
- SLC4A4 (solute carrier family 4 member 4)
- SMAD4 (SMAD family member 4)
- STAR (steroidogenic acute regulatory protein)
- TBX19 (T-box transcription factor 19)
- TERT (telomerase reverse transcriptase)
- TP53 (tumor protein p53)
- TXNRD2 (thioredoxin reductase 2)
- UNC45A (unc-45 myosin chaperone A)
- USP8 (ubiquitin specific peptidase 8)
- WNK1 (WNK lysine deficient protein kinase 1)
- WNK4 (WNK lysine deficient protein kinase 4)
- ZNRF3 (zinc and ring finger 3)

Exact source: HP:0011042
